4-PHENYLBUTYRIC ACID
Homo sapiens, DSigDB

Evidence: PubChem bioassay activity

Targets (1):
- DRD1 (dopamine receptor D1)
